Compounds and their targets, Probes & Drugs
Organism: Homo sapiens

PD182142: CTSK (biochemical pActivity 7.08); CTSS (biochemical pActivity 5.89)
PD186702: CTSK (biochemical pActivity 7.11)
PD188582: CTSK (biochemical pActivity 7.22)
P2,P3 Ketoamide derivative: CTSK (biochemical pActivity 7.4); CTSS (biochemical pActivity 6.89)
VEL-0230: CTSK (biochemical pActivity 7.46)
PD178459: CTSK (biochemical pActivity 7.51)
SAR-114137: CTSK (biochemical pActivity 7.66); CTSB (biochemical pActivity 6.58); CTSS (biochemical pActivity 8.3)
Z-Arg-Leu-Val-Agly-Ile-Val-OMe: CTSK (biochemical pActivity 7.68); CTSB (inhibitor; biochemical pActivity 10.1)
PD182148: CTSK (biochemical pActivity 7.96); CTSS (biochemical pActivity 5.65)
PD083272: CTSK (biochemical pActivity 8.64); CTSS (biochemical pActivity 6.66); CTSL (biochemical pActivity 6.11)
PD083173: CTSK (biochemical pActivity 8.82); CTSS (biochemical pActivity 6.59); CTSL (biochemical pActivity 5.72)
MK-0674: CTSK (biochemical pActivity 9.4)
WAY-620406: CTSK (covalent)
PD139450: CTSK (covalent)
PD139451: CTSK (covalent)
PD139455: CTSK (covalent)
PD139641: CTSK (covalent)
PD139643: CTSK (covalent)
PD139644: CTSK (covalent)
PD139645: CTSK (covalent)
PD139647: CTSK (covalent)
PD139649: CTSK (covalent)
PD139652: CTSK (covalent)
PD139653: CTSK (covalent)
PD139657: CTSK (covalent)
PD139659: CTSK (covalent)
PD139661: CTSK (covalent)
PD139664: CTSK (covalent)
PD139665: CTSK (covalent)
PD139672: CTSK (covalent)
PD139674: CTSK (covalent)
PD234730: CTSK (covalent)
PD235172: CTSK (covalent)
PD235173: CTSK (covalent)
PD235174: CTSK (covalent)
PD235175: CTSK (covalent)
PD235176: CTSK (covalent)
PD235177: CTSK (covalent)
PD235178: CTSK (covalent)
PD235179: CTSK (covalent)
